epithelial cell differentiation
Danio rerio, ZFIN single-gene phenotypes, by affected structure or process

The process in which a relatively unspecialized cell acquires specialized features of an epithelial cell, any of the cells making up an epithelium.

Identifier: GO:0030855
Parent terms: is a cell differentiation; part of epithelium development
Child terms with annotated genes: epithelial cell development (23); columnar/cuboidal epithelial cell differentiation (9); epidermal cell differentiation (38); polarized epithelial cell differentiation (3); epithelial cell differentiation involved in kidney development (11); enteroendocrine cell differentiation (20); endothelial cell differentiation (8); lens fiber cell differentiation (21); hepatocyte differentiation (4); epithelial cell fate commitment (1)
Aspect: biological process

Genes whose perturbation gives this phenotype (4):
- cdx1b (caudal type homeobox 1 b): (disrupted) WT + MO2-cdx1b ZDB-PUB-080924-3
- foxi1 (forkhead box i1): (process quality) WT + MO3-foxi1 ZDB-PUB-090310-19
- foxi3a (forkhead box I3a): (process quality) WT + MO1-foxi3a ZDB-PUB-090310-19
- gcm2 (GCM transcription factor 2): (process quality) WT + MO5-gcm2 ZDB-PUB-090310-19

Further genes annotated to more specific terms (110):
adamts9, ankrd33ab, anln, apc, ascl1a, atp1b1a, bmp7a, cacna1da, camk1da, capn12, ccnc, cd2ap, cdh2, cdh23, cdipt, cdx4, celf1, cldn5a, coq8b, dachb, dmbx1a, dnaaf11, dnajb1a, dnase1l1l, emx2,
epha2b, etsrp, etv4, etv5a, ezh1, fn1a, foxc1a, foxe3, foxi3b, foxj1b, fzr1a, gckr, gfer, gfi1aa, gja8b, grna, has2, hdac3, hnf1ba, hsf4, ins, insm1a, itga5, itga8, klf4,
klhl42, lama1, lclat1, lmx1bb, med24, mib1, mir122, mnx1, myo7aa, myt1b, ncoa3, ndrg2, notch2, osr1, p4htmb, pax4, pax6b, pcdh15a, pdx1, pepd, pho, plaat1, pllp, prnprs3, prox1a,
psmd6, ptk2ab, rbm24a, ruvbl2, s1pr2, selenoh, sf3b4, shroom3, slc17a8, sox21b, sox9b, stk11, tsc2, unm_t30993, unm_t30994, unm_t30995, unm_t30996, unm_t30997, unm_t31075, unm_t31076, unm_t31077, unm_t31109, unm_t31201, unm_t31202, unm_t31203,
unm_t31304, unm_t31305, unm_t31442, unm_t31443, unm_t31444, unm_t31493, vps45, wt1a, zfand3, zgc:153115
